# GOBP_TISSUE_REMODELING

Organism: Mus musculus
Source: MSigDB 2026.2.Mm, GO biological process

tissue remodeling

Members (243):
Abcb1b, Abcg2, Abi3bp, Abr, Acp5, Actr3, Acvr2b, Acvrl1, Adam8, Adamdec1, Adra1b, Adrb2, Ager, Agt, Ahr, Ahsg, Angpt2, Ankrd11, Arap1, Atg5, Atp7a, Axl, B4galt1, Bak1, Bax,
Bbln, BC004004, Bcr, Bgn, Bmpr2, Bsx, Calca, Capn1, Car2, Cartpt, Cav1, Cbl, Cbs, Ccdc154, Ccdc92, Ccl2, Ccr2, Cd24a, Cd38, Cdkn2a, Ceacam1, Cela1, Chaer1, Chd7, Cldn18,
Clec10a, Col6a1, Crb1, Csf1r, Csk, Cst3, Cthrc1, Ctnnb1, Cts8, Ctsk, Ctss, Cyp19a1, Cyp1a1, Cytl1, Dbh, Dcstamp, Ddr2, Def8, Dlk1, Dll4, Dock5, Dusp18, Ednra, Efna2, Egfr,
Elf3, Eln, Enpp1, Epas1, Epha2, Eva1a, Ext1, F2r, Fabp1, Fam114a1, Fam3a, Fcgr4, Fgf10, Fgf8, Fgfr3, Filip1l, Fkrp, Flna, Flt4, Fosl2, Foxc1, Foxc2, Fshb, Fshr, Gab3,
Gata4, Gdf5, Gja1, Gja5, Gm28040, Gnat2, Gpnmb, Gpr137, Gpr137b, Gpr55, Grem1, Gsk3b, Gusb, Hamp, Hand2, Herc1, Hif1a, Hnf1a, Hoxa3, Hrg, Htr1b, Iapp, Idua, Igf1, Igfbp5,
Ihh, Il18, Il1a, Il20ra, Il6, Il7, Inpp4b, Inpp5d, Itga4, Itgav, Itgb1, Itgb3, Jag1, Kiss1r, Klf6, Lep, Lepr, Lgr4, Lif, Lipa, Lrp1, Lrp5, Lrp6, Lrrc25, Lrrk1,
Ltbp3, Mc4r, Mdk, Mdm2, Mef2c, Mir29a, Mir29b-1, Mir29b-2, Mir29c, Mitf, Mmp14, Mmp2, Mmp9, Ncdn, Ndp, Nf1, Nfatc3, Nfkb1, Nol3, Nos2, Nos3, Notch2, Nox4, Nppc, Npr2,
Npr3, Oscar, P2rx7, P3h4, Pbrm1, Pdk4, Plekhm1, Pml, Pparg, Ppp3ca, Prkaca, Prkca, Ptger4, Pth, Pth1r, Ptk2b, Ptn, Rab3d, Rab7, Rac1, Rac2, Rassf2, Rbpj, Rock1, Rock2,
Rspo3, Rufy4, S1pr1, Sema3c, Sfrp1, Siglec15, Slc34a1, Slc4a2, Snx10, Spp1, Spp2, Src, Stat5a, Suco, Syk, Syt7, Tbx1, Tcirg1, Tgfb2, Tgfbr3, Tgm2, Thbs4, Tie1, Timp1, Tmbim1,
Tmem119, Tmem64, Tnfrsf11a, Tnfrsf11b, Tnfsf11, Tns3, Tph1, Tpp1, Traf6, Trp53, Tsc2, Ubash3b, Ugt1a1, Umod, Vdr, Vegfa, Wnt16, Ypel4

Exact source: GO:0048771
